non-syndromic intellectual disability
Danio rerio, Alliance of Genome Resources disease annotations

An intellectual disability that is characterized by the absence of associated medical and behavioral signs and symptoms.

Identifier: DOID:0050889
Parent terms: is a intellectual disability
Child terms with annotated genes: non-syndromic X-linked intellectual disability (41)
Evidence codes: IEA electronic annotation

Associated genes (3):
- tecrb (trans-2,3-enoyl-CoA reductase b): implicated via orthology, IEA based on TSC13 (Sce)
- tecrl2a (trans-2,3-enoyl-CoA reductase-like 2a): implicated via orthology, IEA based on TSC13 (Sce)
- tecrl2b (trans-2,3-enoyl-CoA reductase-like 2b): implicated via orthology, IEA based on TSC13 (Sce)

Further genes annotated to more specific terms (41):
tspan7, fgf13a, ftsj1, arxa, sypb, fgf13b, si:ch211-225b11.4, sypa, srpk3, acsl3b, usp9, ogt.2, znf711, ogt.1, iqsec2b, klhl15, fgd1, nexmifa, cstf2, nexmifb, steep1, il1rapl1a, acsl4b, acsl4a, rps6ka3b,
huwe1, usp22, kif4, frmpd4, gdi1, mid2, rps6ka3a, syn1, brwd3, arxb, rab39bb, dlg3, acsl3a, rab39ba, slitrk2, il1rapl1b
